Organism: Arabidopsis thaliana
Source: Gene Ontology annotations
Aspect: biological process
Evidence codes: IBA biological aspect of ancestor; IEA electronic annotation; IGI genetic interaction; IMP mutant phenotype

Genes annotated directly (20):
- ABCB19 (ATP binding cassette subfamily B19): acts upstream of or within, IMP PMID:32855213
- AT1G59835 (DNA-directed RNA polymerase II subunit RPB1-like protein): involved in, IMP PMID:24179096; IBA
- AT2G23440 (uncharacterized protein): involved in, IMP PMID:24179096; IBA
- AT2G35612 (copper amine oxidase family protein): involved in, IMP PMID:24179096; IBA
- AT3G50610 (DNA-directed RNA polymerase II subunit RPB1-like protein): involved in, IMP PMID:24179096; IBA
- AT4G14720 (TIFY domain/Divergent CCT motif family protein): acts upstream of or within, IMP PMID:29991485
- AT5G08520 (Duplicated homeodomain-like superfamily protein): involved in, IMP PMID:26243618
- AT5G66816 (DNA-directed RNA polymerase II subunit RPB1-like protein): involved in, IMP PMID:24179096; IBA
- BRH1 (brassinosteroid-responsive RING-H2): involved in, IMP PMID:12012249; IMP PMID:28887625
- CRY1 (cryptochrome 1): involved in, IMP PMID:19558423; IEA
- CRY2 (cryptochrome 2): involved in, IMP PMID:19558423; IEA
- CYCD3;2 (CYCLIN D3;2): acts upstream of or within, IMP PMID:29991485
- emb2737 (embryo defective 2737): acts upstream of or within, IMP PMID:28008672
- MYB101 (myb domain protein 101): involved in, IMP PMID:25268707
- NGA1 (AP2/B3-like transcriptional factor family protein): acts upstream of or within, IGI with NGA3, NGA2, NGA4 PMID:27710768
- NGA2 (AP2/B3-like transcriptional factor family protein): acts upstream of or within, IGI with NGA3, NGA1, NGA4 PMID:27710768
- NGA3 (AP2/B3-like transcriptional factor family protein): acts upstream of or within, IGI with NGA1, NGA2, NGA4 PMID:27710768
- NGA4 (AP2/B3-like transcriptional factor family protein): acts upstream of or within, IGI with NGA3, NGA1, NGA2 PMID:27710768
- NINJA (Putative interactor of JAZ): acts upstream of or within, IMP PMID:29991485
- PHOT1 (phototropin 1): acts upstream of or within, IMP PMID:32855213

Genes annotated directly: involved in, IBA (6):
- AT1G47485 (carboxy-terminally encoded peptide protein)
- AT2G23445 (uncharacterized protein)
- AT5G66815 (uncharacterized protein)
- CEP10
- CEP7
- CEP8

GO term: regulation of leaf morphogenesis
Any process that modulates the frequency, rate or extent of leaf morphogenesis.
Identifier: GO:1901371
Parent terms: is a regulation of shoot system morphogenesis; is a regulation of plant organ morphogenesis
Regulates: regulates leaf morphogenesis
